microRNA set: negative regulation of protein sumoylation (GO:0033234)
Species: Rattus norvegicus
Database: miEAA, GO Annotations indirect mature

microRNAs (3):
rno-miR-200a-3p rno-miR-21-5p rno-miR-29a-3p
